PD194561
Homo sapiens, Probes & Drugs

Targets (4):
- PSMB5 (proteasome 20S subunit beta 5): inhibitor; covalent
- PRE2: inhibitor; covalent
- PSMB8 (proteasome 20S subunit beta 8): inhibitor; covalent; cellular pActivity 7.89
- PUP1: inhibitor; covalent
